GO term: 3-demethoxyubiquinol 3-hydroxylase activity
Species: Candida dubliniensis CD36
Database: Gene Ontology annotations
Description: Catalysis of the reaction: a 6-methoxy-3-methyl-2-all-trans-polyprenyl-1,4-benzoquinol + donor-H2 + O2 = acceptor + a 3-demethylubiquinol + H2O.
Identifier: GO:0008682
Parent terms: is a monooxygenase activity; is a oxidoreductase activity, acting on paired donors, with incorporation or reduction of molecular oxygen
Aspect: molecular function
Evidence codes: IEA electronic annotation

Genes annotated directly (1):
- CD36_51040 (putative monooxygenase): enables, IEA
